# Cytoplasmic region

Organism: Homo sapiens
Source: Enrichr library Jensen COMPARTMENTS
Set type: proteins located in a subcellular compartment
Resource: http://compartments.jensenlab.org/

Genes (272):
OPRM1, SPTBN4, TPM4, TRIP10, FGF1, BLOC1S1, DSTN, AKR1B1, UCHL1, CDKL5, AP3S1, NSMF, SLC2A1, STIM1, FERMT2, OOEP, GM2A, EPS8, CAV1, NEDD9, EXOC4, RGS19, CYTIP, EXOC3L1, DLC1,
SNCA, EXOC2, GRIK2, EXOC3L4, TRPV4, BLOC1S3, MAPRE1, DLG4, PARD6A, MELK, PARD3, LAMC2, SPG7, TNFAIP2, DTNBP1, RHOA, AKT2, ERMN, MLPH, PCLO, WDR81, TMOD1, PDLIM2, RANGAP1, SPRR4,
TSC1, SEPTIN5, EPB41, AP3B1, AP3D1, USP2, FRY, MED28, AP3S2, C2CD5, NOS2, DST, MISP, KIF1B, SPIRE1, SPINK5, STIMATE, GLRX3, SPAST, MAPK1, OR2C1, MYH9, CLASP1, PQBP1, EZR,
AKAP13, PRKD1, STXBP6, GYS2, MKLN1, SPIRE2, SEPTIN2, MYO6, LRRK2, FBLIM1, KLHL17, CCN2, MYRIP, EXOC3, COBL, BLOC1S4, GRM7, NRBP1, SPTA1, AXIN1, CNKSR1, PXN, FGB, FGG, FGA,
ARHGAP32, CTTN, FGFR2, EXOC8, ACTN4, HIF1A, ARF6, MOBP, GYPC, KNCN, KCNAB1, PLEKHH2, RYR1, HAP1, NDEL1, STOX1, GRK4, FMN2, HMCN2, EXOC5, MTSS2, MYO5B, SEPTIN7, LANCL2, SOD1,
SHROOM4, MGARP, TRPC4, FMNL1, HPCA, EXOC7, PLA2G4C, OSBPL8, CLASP2, CAPN2, RIC8B, AP3M2, BIN2, SNAPIN, AP3B2, HFE, EXOC6, NF2, WLS, CANX, UTRN, ITPR2, EPB41L2, FLNB, DBN1,
MYO1A, MYADM, LLGL2, ACTN2, ASPH, PHLDB2, PKD2, LLGL1, WDR43, SEPTIN6, SPTBN2, OPA1, HAX1, PFN1, AGTRAP, EXOC3L2, TLE6, EXOC6B, ADD3, CAPZA3, UHMK1, ANLN, FLNA, TCHP, RAI14,
BLOC1S6, CAPZA2, SLC4A1, SEPTIN12, ARV1, PHLDB1, KCNC3, PDZD4, ASTN2, BSN, FNBP1L, KIF1A, NDFIP1, DBNL, BLOC1S2, FABP1, RAB21, MYH10, EXOC1, PRKCZ, MAEA, FNBP1, RGS20, CD302, CLIC5,
DMTN, ARFIP2, HIP1R, SEPTIN9, EPB42, ACTB, SPTAN1, ADA, SELE, KIF4A, SPTBN1, VCL, CTTNBP2, ACTR2, GIPC1, SCIN, MPP1, FER, INSC, SPTBN5, POTEF, MYO10, GABARAPL1, TRAF6, PSEN2,
MARCKS, PTK2, HMCN1, KRT19, PLS1, LASP1, NLRP5, ANXA2, RDX, GPSM2, MAP2K4, PTK2B, BFSP2, KDF1, TRAF2, MYO9B, ARHGEF7, MYO7A, CTNNB1, PAFAH1B1, AP3M1, CRIP2, FAM110C, PFN4, NUMA1,
AXIN2, PARD6B, EEF1A1, CAP2, CABP1, BFSP1, FRYL, KIF3B, AKAP12, NEDD4, WASL, RASAL3, SPTB, GRIK3, BLOC1S5, NUCLEOLIN, GSN, FMR1, CORO1A, CAP1, HAMP, MYZAP
